# gap junction channel activity involved in cardiac conduction electrical coupling

Organism: Rattus norvegicus
Source: Gene Ontology annotations
Aspect: molecular function
Evidence codes: IEA electronic annotation; ISO sequence orthology

A wide pore channel activity that enables a direct cytoplasmic connection from one cardiomyocyte to an adjacent cardiomyocyte. The gap junction passes electrical signals between the cells contributing to cardiac conduction.

Genes annotated directly (1):
- Gja5 (gap junction protein, alpha 5): enables, IEA; ISO

Further genes annotated to more specific terms (2):
- Gjc1 (gap junction protein, gamma 1)
- Gjd3 (gap junction protein, delta 3)

Identifier: GO:0086075
Parent terms: is a gap junction channel activity involved in cell communication by electrical coupling
Child terms with annotated genes: gap junction channel activity involved in atrial cardiac muscle cell-AV node cell electrical coupling (1); gap junction channel activity involved in AV node cell-bundle of His cell electrical coupling (3); gap junction channel activity involved in bundle of His cell-Purkinje myocyte electrical coupling (1)
